microRNA set: negative regulation of neutrophil migration (GO:1902623)
Species: Mus musculus
Database: miEAA, GO Annotations indirect mature

microRNAs (3):
- mmu-miR-345-3p
- mmu-miR-3473c
- mmu-miR-669d-5p
